Set: Rose bengale CTD 00006706
Species: Homo sapiens
Database: Enrichr library DSigDB
Set type: genes related to a drug: targets, kinase assay hits, perturbation signatures and literature links
Resource: http://tanlab.ucdenver.edu/DSigDB/DSigDBv1.0/

Genes (17):
- ABCB1 (ATP binding cassette subfamily B member 1)
- AHR (aryl hydrocarbon receptor)
- ALDH1A1 (aldehyde dehydrogenase 1 family member A1)
- ALOX15B (arachidonate 15-lipoxygenase type B)
- AR (androgen receptor)
- BLM (BLM RecQ like helicase)
- CYP3A4 (cytochrome P450 family 3 subfamily A member 4)
- EHMT2 (euchromatic histone lysine methyltransferase 2)
- HPGD (15-hydroxyprostaglandin dehydrogenase)
- IYD (iodotyrosine deiodinase)
- KAT2A (lysine acetyltransferase 2A)
- MAPT (microtubule associated protein tau)
- NR3C1 (nuclear receptor subfamily 3 group C member 1)
- RECQL (RecQ like helicase)
- TDP1 (tyrosyl-DNA phosphodiesterase 1)
- THRB (thyroid hormone receptor beta)
- UGT1A6 (UDP glucuronosyltransferase family 1 member A6)
